Organism: Homo sapiens
Source: miEAA, GO Annotations indirect mature

microRNAs (4):
hsa-miR-128-3p, hsa-miR-26b-5p, hsa-miR-615-3p, hsa-miR-98-5p

microRNA set: medium-chain-acyl-CoA dehydrogenase activity (GO:0070991)
